Organism: Homo sapiens
Source: Harmonizome dataset Pathway Commons Protein-Protein Interactions
Set type: interacting protein
Association: protein-protein associations from low-throughput or high-throughput protein-protein interaction data
Measurement: association by data aggregation

Genes (48):
- ANKRD28 (ankyrin repeat domain 28)
- ANKRD44 (ankyrin repeat domain 44)
- ANKRD52 (ankyrin repeat domain 52)
- APOA1 (apolipoprotein A1)
- APOA2 (apolipoprotein A2)
- APOA4 (apolipoprotein A4)
- APOB (apolipoprotein B)
- APOC2 (apolipoprotein C2)
- APOC3 (apolipoprotein C3)
- APOE (apolipoprotein E)
- APP (amyloid beta precursor protein)
- ASCC2 (activating signal cointegrator 1 complex subunit 2)
- BICD1 (BICD cargo adaptor 1)
- BICD2 (BICD cargo adaptor 2)
- BORA (BORA aurora kinase A activator)
- BTN1A1 (butyrophilin subfamily 1 member A1)
- CALR (calreticulin)
- CCND1 (cyclin D1)
- CEP126 (centrosomal protein 126)
- CEP97 (centrosomal protein 97)
- CETP (cholesteryl ester transfer protein)
- COPS6 (COP9 signalosome subunit 6)
- CUL3 (cullin 3)
- DCTPP1 (dCTP pyrophosphatase 1)
- EMD (emerin)
- FABP3 (fatty acid binding protein 3)
- GPIHBP1 (glycosylphosphatidylinositol anchored high density lipoprotein binding protein 1)
- GTF3C3 (general transcription factor IIIC subunit 3)
- LMF1 (lipase maturation factor 1)
- LRP1 (LDL receptor related protein 1)
- LRP2 (LDL receptor related protein 2)
- LUC7L2 (LUC7 like 2, pre-mRNA splicing factor)
- OSBPL6 (oxysterol binding protein like 6)
- PLK1 (polo like kinase 1)
- PPP6R2 (protein phosphatase 6 regulatory subunit 2)
- PTHLH (parathyroid hormone like hormone)
- PTPN4 (protein tyrosine phosphatase non-receptor type 4)
- RGPD4 (RANBP2 like and GRIP domain containing 4)
- RPL18A (ribosomal protein L18a)
- SLX4IP (SLX4 interacting protein)
- SORT1 (sortilin 1)
- SPAG9 (sperm associated antigen 9)
- SRPX (sushi repeat containing protein X-linked)
- TMF1 (TATA element modulatory factor 1)
- UBC (ubiquitin C)
- UBE2Z (ubiquitin conjugating enzyme E2 Z)
- VLDLR (very low density lipoprotein receptor)
- WDCP (WD repeat and coiled coil containing)

Set: LPL
lipoprotein lipase. LPL encodes lipoprotein lipase, which is expressed in heart, muscle, and adipose tissue. LPL functions as a homodimer, and has the dual functions of triglyceride hydrolase and ligand/bridging factor for receptor-mediated lipoprotein uptake. Severe mutations that cause LPL deficiency result in type I hyperlipoproteinemia, while less extreme mutations in LPL are linked to many disorders of lipoprotein metabolism. [provided by RefSeq, Jul 2008] (NCBI Entrez Gene Database, 4023)
Link: http://www.ncbi.nlm.nih.gov/gene/4023
